Organism: Homo sapiens
Source: Harmonizome dataset GeneRIF Biological Term Annotations
Set type: biological term
Association: gene-biological term associations from literature-supported statements describing functions of genes
Measurement: association by literature curation

Genes (35):
- ABCB1 (ATP binding cassette subfamily B member 1)
- ABCG2 (ATP binding cassette subfamily G member 2 (JR blood group))
- BCL2L1 (BCL2 like 1)
- CD36 (CD36 molecule (CD36 blood group))
- CYP2A6 (cytochrome P450 family 2 subfamily A member 6)
- CYP2B6 (cytochrome P450 family 2 subfamily B member 6)
- CYP2C9 (cytochrome P450 family 2 subfamily C member 9)
- CYP3A4 (cytochrome P450 family 3 subfamily A member 4)
- CYP3A5 (cytochrome P450 family 3 subfamily A member 5)
- GADD45B (growth arrest and DNA damage inducible beta)
- HNF1A (HNF1 homeobox A)
- HNF4A (hepatocyte nuclear factor 4 alpha)
- INSIG1 (insulin induced gene 1)
- MIR148A (microRNA 148a)
- NCOA2 (nuclear receptor coactivator 2)
- NFKB1 (nuclear factor kappa B subunit 1)
- NLRP3 (NLR family pyrin domain containing 3)
- NR1H3 (nuclear receptor subfamily 1 group H member 3)
- NR1H4 (nuclear receptor subfamily 1 group H member 4)
- NR1I2 (nuclear receptor subfamily 1 group I member 2)
- NR1I3 (nuclear receptor subfamily 1 group I member 3)
- NR3C1 (nuclear receptor subfamily 3 group C member 1)
- PPARA (peroxisome proliferator activated receptor alpha)
- PPARG (peroxisome proliferator activated receptor gamma)
- PPARGC1A (PPARG coactivator 1 alpha)
- PRMT1 (protein arginine methyltransferase 1)
- RBCK1 (RANBP2-type and C3HC4-type zinc finger containing 1)
- RXRA (retinoid X receptor alpha)
- SIRT1 (sirtuin 1)
- SLCO1A2 (solute carrier organic anion transporter family member 1A2)
- SLCO1B1 (solute carrier organic anion transporter family member 1B1)
- SLCO1B3 (solute carrier organic anion transporter family member 1B3)
- SLCO2B1 (solute carrier organic anion transporter family member 2B1)
- SRA1 (steroid receptor RNA activator 1)
- UGT1A1 (UDP glucuronosyltransferase family 1 member A1)

Set: pxr
